congenital fibrosis of the extraocular muscles 1
Xenopus laevis, Alliance of Genome Resources disease annotations

A congenital fibrosis of the extraocular muscles that is characterized by bilateral blepharoptosis and ophthalmoplegia with the eyes fixed in an infraducted position about 20 to 30 degrees below the horizontal midline and that has material basis in heterozygous mutation in the KIF21A gene on chromosome 12q12.

Identifier: DOID:0081015
Synonyms: CFEOM1; congenital fibrosis of extraocular muscles 1; CONGENITAL FIBROSIS OF EXTRAOCULAR MUSCLES TYPE 1; FEOM1; KIF21A-RELATED CONDITION; KIF21A-RELATED DISORDERS
Parent terms: is a autosomal dominant disease; is a congenital fibrosis of the extraocular muscles; is a Hereditary Eye Diseases
Evidence codes: IEA electronic annotation

Associated genes (1):
- kif21a.L (kinesin family member 21A L homeolog): implicated via orthology, IEA based on KIF21A (Hsa)
